Organism: Homo sapiens
Source: Probes & Drugs

Targets (4):
- KMT2A (lysine methyltransferase 2A): biochemical pActivity 4.85
- MEN1 (menin 1): biochemical pActivity 4.85
- RORC (RAR related orphan receptor C): biochemical pActivity 4.65
- UBE2N (ubiquitin conjugating enzyme E2 N): biochemical pActivity 4.76

Compound: PD120227
